Organism: Nakaseomyces glabratus CBS 138
Source: Gene Ontology annotations
Aspect: biological process
Evidence codes: IEA electronic annotation

Genes annotated directly (1):
- CAGL0E05610g: acts upstream of or within, IEA

GO term: pyruvate biosynthetic process
The chemical reactions and pathways resulting in the formation of pyruvate, 2-oxopropanoate.
Identifier: GO:0042866
Synonyms: pyruvate anabolism; pyruvate biosynthesis; pyruvate formation; pyruvate synthesis
Parent terms: is a pyruvate metabolic process; is a monocarboxylic acid biosynthetic process
